# retinal macular dystrophy 2

Organism: Drosophila melanogaster
Source: Alliance of Genome Resources disease annotations
Evidence codes: IEA electronic annotation

A retinal macular dystrophy characterized by slowly progressive ''bull's eye'' maculopathy, mild visual impairment, and central scotomata that has material basis in heterozygous mutation in the PROM1 gene on chromosome 4p15.32.

Associated genes (2):
- promL (prominin-like): implicated via orthology, IEA based on PROM1 (Hsa)
- CG45067 (uncharacterized protein): implicated via orthology, IEA based on PROM1 (Hsa)

Identifier: DOID:0070517
Synonyms: MCDR2; retinal macular dystrophy type 2
Parent terms: is a retinal macular dystrophy
